Organism: Homo sapiens
Source: miEAA, miRPathDB GO Biological process mature

microRNAs (22):
- hsa-miR-126-3p
- hsa-miR-125b-5p
- hsa-miR-203a-3p
- hsa-miR-148a-3p
- hsa-miR-9-3p
- hsa-miR-429
- hsa-miR-15b-5p
- hsa-miR-101-3p
- hsa-miR-494-3p
- hsa-miR-451a
- hsa-miR-181a-5p
- hsa-miR-130a-3p
- hsa-miR-9-5p
- hsa-miR-29a-3p
- hsa-miR-214-3p
- hsa-miR-497-5p
- hsa-miR-196b-5p
- hsa-miR-200c-3p
- hsa-miR-200b-3p
- hsa-miR-376c-3p
- hsa-miR-153-3p
- hsa-miR-195-5p

microRNA set: thymus development
